# negative regulation of RNA biosynthetic process

Organism: Macaca mulatta
Source: Gene Ontology annotations
Aspect: biological process
Further genes annotated only to more specific terms: 1006
Evidence codes: IEA electronic annotation

Any process that stops, prevents or reduces the frequency, rate or extent of RNA biosynthetic process.

Genes annotated directly (2):
- FCN3 (ficolin 3): involved in, IEA
- INPP5K (inositol polyphosphate-5-phosphatase K): involved in, IEA

Identifier: GO:1902679
Synonyms: down regulation of RNA anabolism; down regulation of RNA biosynthesis; down regulation of RNA biosynthetic process; down regulation of RNA formation; down regulation of RNA synthesis; down-regulation of RNA anabolism
Parent terms: is a negative regulation of macromolecule biosynthetic process; is a negative regulation of RNA metabolic process; is a regulation of RNA biosynthetic process
Regulates: negatively regulates RNA biosynthetic process
Child terms with annotated genes: negative regulation of single stranded viral RNA replication via double stranded DNA intermediate (7); negative regulation of DNA-templated transcription (1002)
